GO term: cyclin/CDK positive transcription elongation factor complex
Species: Homo sapiens
Database: Gene Ontology annotations
Description: A transcription elongation factor complex that facilitates the transition from abortive to productive elongation by phosphorylating the CTD domain of the large subunit of DNA-directed RNA polymerase II, holoenzyme. Contains a cyclin and a cyclin-dependent protein kinase catalytic subunit.
Identifier: GO:0008024
Parent terms: is a transcription elongation factor complex; is a nuclear cyclin-dependent protein kinase holoenzyme complex; is a carboxy-terminal domain protein kinase complex
Child terms with annotated genes: P-TEFb complex (2)
Aspect: cellular component
Evidence codes: IBA biological aspect of ancestor; IDA direct assay; IEA electronic annotation; IPI physical interaction

Genes annotated directly (8):
- CCNK (cyclin K): part of, IBA
- CCNT1 (cyclin T1): part of, IDA PMID:15905409; IPI PMID:18566585; IDA PMID:9499409; IBA; 1 more
- CCNT2 (cyclin T2): part of, IDA PMID:9499409; IPI PMID:9499409; IBA; IEA
- CDK12 (cyclin dependent kinase 12): part of, IBA
- CDK13 (cyclin dependent kinase 13): part of, IBA
- CDK9 (cyclin dependent kinase 9): part of, IDA PMID:15905409; IPI PMID:18566585; IDA PMID:9499409; IPI PMID:9499409; 1 more
- RB1 (RB transcriptional corepressor 1): colocalizes with, IDA PMID:12037672
- SNW1 (SNW domain containing 1): colocalizes with, IDA PMID:15905409
